Organism: Homo sapiens
Source: Harmonizome dataset COMPARTMENTS Text-mining Protein Localization Evidence Scores
Set type: cellular component
Association: protein-cellular component associations from automated text-mining of biomedical literature
Measurement: association by text-mining

Genes (18):
GRM8 CDC5L GRM7 GRM4 MARCHF7 GRM2 SLC17A5 PVALB DRD2 ARPP21 GRM5 GRM1 BCHE GAD2 OPN4 CALB1 NPY NOTCH1

Gene list: recurrent axon collateral
Axon collateral that ramifies in the area of the soma of the cell of origin. (Gene Ontology, GO_1990020)
